Organism: Homo sapiens
Source: Harmonizome dataset NURSA Protein Complexes
Set type: protein complex
Association: protein-protein complex associations by identification of protein in complex recovered using IP-MS
Measurement: protein complex by immuno-precipitation followed by mass spectrometry

Genes (28):
- TUBB6 (tubulin beta 6 class V)
- VIM (vimentin)
- TUBA3E (tubulin alpha 3e)
- TUBB4B (tubulin beta 4B class IVb)
- CAMK2B (calcium/calmodulin dependent protein kinase II beta)
- DNAH1 (dynein axonemal heavy chain 1)
- MAPKAPK5 (MAPK activated protein kinase 5)
- EEF1A1 (eukaryotic translation elongation factor 1 alpha 1)
- HSPA2 (heat shock protein family A (Hsp70) member 2)
- IYD (iodotyrosine deiodinase)
- MAPK6 (mitogen-activated protein kinase 6)
- HSPA6 (heat shock protein family A (Hsp70) member 6)
- CAMK2D (calcium/calmodulin dependent protein kinase II delta)
- TUBA1C (tubulin alpha 1c)
- EEF1A2 (eukaryotic translation elongation factor 1 alpha 2)
- TUBB2A (tubulin beta 2A class IIa)
- HSPA5 (heat shock protein family A (Hsp70) member 5)
- CCAR2 (cell cycle and apoptosis regulator 2)
- HSPB1 (heat shock protein family B (small) member 1)
- HSPA1B (heat shock protein family A (Hsp70) member 1B)
- TUBB (tubulin beta class I)
- BRD10 (bromodomain containing 10)
- TSC2 (TSC complex subunit 2)
- DQX1 (DEAQ-box RNA dependent ATPase 1)
- CAMK2G (calcium/calmodulin dependent protein kinase II gamma)
- PTPN9 (protein tyrosine phosphatase non-receptor type 9)
- HSPA8 (heat shock protein family A (Hsp70) member 8)
- SDCCAG8 (SHH signaling and ciliogenesis regulator SDCCAG8)

Gene list: BL9427 (MAPKAPK5)
